Organism: Bos taurus
Source: Gene Ontology annotations
Aspect: molecular function
Evidence codes: IEA electronic annotation; ISS sequence or structural similarity

Genes annotated directly (2):
- SULT1A1: enables, IEA
- SULT1E1: enables, ISS; IEA

GO term: steroid sulfotransferase activity
Catalysis of the reaction: 3'-phosphoadenosine 5'-phosphosulfate + a phenolic steroid = adenosine 3',5'-bisphosphate + steroid O-sulfate.
Identifier: GO:0050294
Synonyms: steroid sulphotransferase activity
Parent terms: is a sulfotransferase activity
